microRNA set: regulation of centromere complex assembly
Species: Homo sapiens
Database: miEAA, miRPathDB GO Biological process mature

microRNAs (3):
hsa-miR-100-5p, hsa-miR-221-3p, hsa-miR-4325
